HNF1B (HNF1 homeobox B)
Homo sapiens, ChEA3 tissue library, upper GI

Content: genes co-expressed with the factor in samples of this tissue

Co-expressed genes (300):
BEST4, LRRC10B, AADAC, EFHC1, NPM1P52, RP11-21M7.2, DNAH7, RP11-481N16.1, HSPE1P25, TMEM174, AC026348.1, RSPH10B, RP11-175P19.2, TMEM190, RPSAP9, CIB4, ADGB, ZNF859P, LRRIQ1, KATNBL1P6, CFAP47, FXYD3, MS4A8, DNAAF1, RP11-175B9.2,
ZBBX, PDCL3P4, LDLRAD1, ARMC3, CCDC17, RPL19P18, NEK5, CD164L2, DNAH9, EPB41L4B, CFAP91, DNAI1, AGR3, DNAH10, LRRC71, HYDIN, SLC16A6P1, LOC102723475, PTRH1, TTC23L, SELPLG, PRSS30P, KIF27, PSENEN, RGS22,
RP1, RP11-229A12.2, RP11-340E6.1, CIMAP1B, CAPS, TOGARAM2, CFAP100, ANKRD66, DRC12, CFAP210, DYNC2H1, CDHR4, STYXL2, DTHD1, ASXL2, NME5, CES1, CDHR3, AKAP9, RP11-569D9.5, CST6, CCDC78, DRC3, TMEM231, DLEC1,
DIO1, MAT1A, FAM47E, RPS23P10, CIMIP1, ODF2L, GCSAM, SLC7A2, RFX2, CFAP44, SLC27A2, OR10AE1P, CLN8, TTC34, RPL29P2, ERLN, USP43, USP50, BBOF1, SPAG6, TTC21A, MAPK15, MSTO2P, POU4F1, CFAP70,
CFAP157, CFAP43, GAS2L2, C11orf16, HS3ST6, SLC44A4, TMEM151B, C2CD2L, SRSF4, DYNLRB2, SNTN, NTAN1P2, SPATA6, SPATA17, CFAP73, RPL18P11, AK7, CLINT1, DNAH12, SH3GL3, CFAP96, DNAI4, RGPD2, TSPAN3, TMEM232,
DPY30, CFAP57, RAPGEF4, RNASE4, ENPP4, CGN, WI2-1896O14.1, TMEM59, NPHP1, SPINT2, TRAPPC8, NEK10, SLC2A12, ANKRD20A8P, ECT2L, VWA2, CRYGS, VWA3A, KIAA0319, CFAP126, DYNC2I1, ANKK1, SERAC1, CES4A, OTUD1,
MOK, SGPP2, DNAH5, HOGA1, CLDN9, PRR7, WEE2, TIPE1, ANO7L1, PIERCE2, CCL15, TSNAXIP1, KIF19, ENPP5, ERBB3, ANKDD1B, COG7, TP53AIP1, DRC4, USP9YP21, DNAH6, RGS9, CCDC170, ANKRD36BP2, DNAI2,
RP11-444E17.6, SPATA4, RP11-392E22.9, RFX3, CLXN, DZIP3, LIPH, CFAP65, PSG1, P4HTM, IFT38, CEP126, TMPRSS3, PLAC8, CFAP221, CCDC33, RNF43, ZNF204P, CMTM8, SQLE, CCDC162P, ODAD2, STYK1, TLR5, ALG1L1P,
BAIAP2L1, LRRC23, SLC35E4, TFF3, DNAH3, EFCAB6, RAB11FIP1, DRC2, TNNI3, CFAP251, PTPRA, AGBL2, TMEM138, PERP, AL928654.7, ERICH3, FANK1, CMTM6, RSPH3, CD164, HSPA1L, CIMAP3, UBXN10, ADTRP, TSPAN1,
MINDY4, OCLN, TPPP3, LRGUK, TMEM131, CAPSL, MORN5, CTD-2272G21.2, CTC-287O8.1, RP11-318G8.2, KRT18P10, LRRC74B, RP11-74C1.2, DNAJC16, IQUB, LKAAEAR1, IDSP1, DRD2, CD24, ELF3, CCDC190, TTLL6, FAAH2, GOLGA8H, FAM86JP,
RP11-426L16.10, CFAP276, AC026369.1, C19orf18, DRC7, DZIP1L, KNOP1P5, SPMIP6, POLR2D, DOK7, TMC4, APOL6, AC009303.3, SOX2, LRRC39, AC083875.2, ZNF277, COX6CP3, C2orf72, MTREX, SHH, MARVELD2, ATAD3C, RUFY2, SPATA3,
CELF1, CTB-79E8.3, LRRC4, LPAR3, OR4F13P, SNX14, RPH3AL, RP11-444J21.2, ANKUB1, KLHL32, COX4I1P2, WDR86, AC073464.4, RP11-608O8.2, RP11-63P12.2, PGCKA1, ZNF688, IL19, HMGB1P26, HHLA2, KRT18P27, TRIM56, HMGN3, RP11-421N8.1, AK9
